# basal lamina

Organism: Caenorhabditis elegans
Source: WormEnrichr library Anatomy AutoRIF
Set type: genes linked to the term through PubMed papers that mention both

Genes (70):
- adt-1 (A disintegrin and metalloproteinase with thrombospondin motifs adt-1;Peptidase M12B domain-containing protein)
- sax-7 (Fibronectin type-III domain-containing protein;Neuroglian)
- unc-115 (Actin-binding lim zn-finger protein limatin involved in axon guidance)
- mig-15 (Serine/threonine-protein kinase mig-15)
- akt-1 (Serine/threonine-protein kinase akt-1)
- unc-61 (Septin;Septin-type G domain-containing protein)
- fbl-1 (Fibulin-1)
- pat-3 (Integrin beta pat-3)
- mig-6 (Papilin)
- gar-3 (Muscarinic acetylcholine receptor gar-3)
- epi-1 (Laminin-like protein epi-1)
- spon-1 (Spondin-1)
- mig-18 (Abnormal cell migration protein 18)
- ced-10 (Ras-related protein ced-10)
- him-4 (EGF-like domain-containing protein;Ig-like domain-containing protein)
- tln-1 (FERM domain-containing protein;I/LWEQ domain-containing protein;Talin central domain-containing protein)
- lin-39 (Homeobox protein lin-39)
- dpy-18 (Prolyl 4-hydroxylase subunit alpha-1)
- unc-31 (Calcium-dependent secretion activator)
- dpy-7 (Cuticle collagen dpy-7)
- ten-1 (EGF-like domain-containing protein;Teneurin-1;Tox-GHH domain-containing protein)
- egl-5 (Homeobox protein egl-5)
- nck-1 (NCK (Non-Catalytic region of tyrosine Kinase) adaptor protein family)
- lam-3 (Laminin subunit alpha lam-3)
- snap-29 (Soluble NSF attachment protein 29)
- let-2 (Collagen alpha-2(IV) chain)
- vab-19 (ANK_REP_REGION domain-containing protein)
- ace-2 (Carboxylic ester hydrolase)
- unc-40 (Netrin receptor unc-40)
- rab-3 (Ras-related protein Rab-3)
- mig-10 (Abnormal cell migration protein 10)
- dig-1 (Mesocentin)
- mig-38 (Abnormal cell migration protein 38)
- shc-1 (SHC-transforming protein homolog 1)
- alfa-1 (ALS/FTD Associated gene homolog)
- fos-1 (Transcription factor fos-1)
- gld-1 (Female germline-specific tumor suppressor gld-1)
- sma-2 (Dwarfin sma-2;MH2 domain-containing protein)
- unc-52 (Basement membrane proteoglycan;Basement membrane-specific heparan sulfate proteoglycan core protein;Ig-like domain-containing protein)
- daf-2 (Insulin-like receptor subunit beta;Protein kinase domain-containing protein;receptor protein-tyrosine kinase)
- wsp-1 (CRIB domain-containing protein)
- dbl-1 (Protein dbl-1)
- daf-16 (Forkhead box protein O)
- pxn-2 (Peroxidasin homolog pxn-2)
- ida-1 (Receptor-type tyrosine-protein phosphatase-like ida-1)
- sup-17 (Disintegrin and metalloproteinase domain-containing protein 10 homolog)
- unc-6 (Netrin unc-6)
- akt-2 (Serine/threonine-protein kinase akt-2)
- hrg-11.3 (C-type LECtin)
- unc-34 (VASP tetramerization domain-containing protein;VASP_tetra domain-containing protein;WH1 domain-containing protein)
- unc-97 (LIM domain-containing protein unc-97)
- daf-18 (Phosphatidylinositol 3,4,5-trisphosphate 3-phosphatase and dual-specificity protein phosphatase daf-18)
- pxn-1 (Peroxidasin homolog pxn-1)
- hpo-11 (Protein kinase domain-containing protein)
- egl-43 (Zinc finger protein egl-43)
- mig-17 (Metalloprotease mig-17)
- sgk-1 (Serine/threonine-protein kinase sgk-1)
- pat-6 (Paralyzed arrest at two-fold protein 6)
- aex-3 (MAP kinase-activating death domain protein)
- cle-1 (Collagen alpha-1(XVIII) chain;Endostatin domain-containing protein;Fibronectin type-III domain-containing protein)
- unc-5 (Netrin receptor unc-5)
- mig-2 (Ras-related C3 botulinum toxin substrate 1;Signal recognition particle protein)
- pha-4 (Defective pharyngeal development protein 4)
- gon-1 (A disintegrin and metalloproteinase with thrombospondin motifs gon-1;Peptidase M12B domain-containing protein)
- mab-5 (Homeobox protein mab-5)
- zmp-1 (Matrix metalloproteinase-A)
- ace-1 (Acetylcholinesterase 1)
- unc-64 (Syntaxin-1A homolog)
- emb-9 (Collagen alpha-1(IV) chain)
- ina-1 (Integrin alpha ina-1)
